Organism: Canis lupus familiaris
Source: Gene Ontology annotations
Aspect: biological process
Evidence codes: IBA biological aspect of ancestor; IEA electronic annotation; ISS sequence or structural similarity

Genes annotated directly (2):
- PTGDS: involved in, IEA; ISS
- PTGES: involved in, ISS; IBA; IEA

Genes annotated directly: involved in, IEA (9):
- PTGES2
- DAGLB (diacylglycerol lipase beta)
- PTGIS
- PTGS2 (prostaglandin-endoperoxide synthase 2)
- PLA2G10 (phospholipase A2 group X)
- MIF (macrophage migration inhibitory factor)
- PTGS1 (prostaglandin-endoperoxide synthase 1)
- PRXL2B (peroxiredoxin like 2B)
- TBXAS1 (thromboxane A synthase 1)

GO term: prostaglandin biosynthetic process
The chemical reactions and pathways resulting in the formation of prostaglandins, any of a group of biologically active metabolites which contain a cyclopentane ring.
Identifier: GO:0001516
Synonyms: prostaglandin anabolism; prostaglandin biosynthesis; prostaglandin formation; prostaglandin synthesis
Parent terms: is a prostaglandin metabolic process; is a prostanoid biosynthetic process
Child terms with annotated genes: cyclooxygenase pathway (5)
